Relations of Homo sapiens SLITRK2 in curated interaction databases, through Pathway Commons

SLITRK2 interacts with ARGLU1 (BioGRID) [PMID 33961781]; BPIFA1 (BioGRID) [PMID 33961781]; BPIFB1 (BioGRID) [PMID 33961781]; CACTIN (BioGRID) [PMID 33961781]; CCDC137 (BioGRID) [PMID 33961781]; CFTR (IntAct) [PMID 35156780]; CSNK1G3 (BioGRID) [PMID 33961781]; CWC25 (BioGRID) [PMID 33961781]; DCAF13 (BioGRID) [PMID 33961781]; DGCR8 (BioGRID) [PMID 33961781]; DMBT1 (BioGRID) [PMID 33961781]; DOCK7 (BioGRID) [PMID 33961781]; EFR3A (BioGRID) [PMID 33961781]; FYN (BioGRID) [PMID 33961781]; JCHAIN (BioGRID) [PMID 33961781]; LRCH3 (BioGRID) [PMID 33961781]; LTF (BioGRID) [PMID 33961781]; MPO (BioGRID) [PMID 33961781]; MPRIP (BioGRID) [PMID 33961781]; MYH14 (BioGRID) [PMID 33961781]; MYO1D (BioGRID) [PMID 33961781]; MYO1E (BioGRID) [PMID 33961781]; MYO5A (BioGRID) [PMID 33961781]; MYO5B (BioGRID) [PMID 33961781]; MYO5C (BioGRID) [PMID 33961781].
SLITRK2 interacts with NRAS (BioGRID) [PMID 30639242]; PIGR (BioGRID) [PMID 33961781]; PPIA (BioGRID) [PMID 33961781]; PPIB (BioGRID) [PMID 33961781]; PPP1R12A (BioGRID) [PMID 33961781]; PRPF38A (BioGRID) [PMID 33961781]; PRPF38B (BioGRID) [PMID 33961781]; RAI14 (BioGRID) [PMID 33961781]; RBMXL1 (BioGRID) [PMID 33961781]; RP9 (BioGRID) [PMID 33961781]; SCAF11 (BioGRID) [PMID 33961781]; SNIP1 (BioGRID) [PMID 33961781]; SPECC1L (BioGRID) [PMID 33961781]; SVIL (BioGRID) [PMID 33961781]; TJP2 (BioGRID) [PMID 33961781]; TMOD2 (BioGRID) [PMID 33961781]; TRIOBP (BioGRID) [PMID 33961781]; UACA (BioGRID) [PMID 33961781]; ULBP3 (BioGRID) [PMID 33961781]; UTP11 (BioGRID) [PMID 33961781]; ZC3H13 (BioGRID) [PMID 33961781].